Organism: Homo sapiens
Source: DSigDB
Evidence: kinase inhibitor profiling, Roche panel

Targets (3):
- CDC7 (cell division cycle 7): Ki 0.398107 nM
- CLK4 (CDC like kinase 4): Ki 2.51189 nM
- GSK3A (glycogen synthase kinase 3 alpha): Ki 12.5893 nM

Compound: Kinome_1087
